# tRNA aminoacylation for protein translation

Organism: Danio rerio
Source: Gene Ontology annotations
Aspect: biological process
Evidence codes: IEA electronic annotation

The synthesis of aminoacyl tRNA by the formation of an ester bond between the 3'-hydroxyl group of the most 3' adenosine of the tRNA and the alpha carboxylic acid group of an amino acid, to be used in ribosome-mediated polypeptide synthesis.

Genes annotated directly: involved in, IEA (25):
- cars1 (cysteinyl-tRNA synthetase 1)
- cars2 (cysteinyl-tRNA synthetase 2, mitochondrial)
- dalrd3 (DALR anticodon binding domain containing 3)
- dars2 (aspartyl-tRNA synthetase 2, mitochondrial)
- ears2 (glutamyl-tRNA synthetase 2, mitochondrial)
- eprs1 (glutamyl-prolyl-tRNA synthetase 1)
- gars1 (glycyl-tRNA synthetase 1)
- hars (histidyl-tRNA synthetase)
- iars1 (isoleucyl-tRNA synthetase 1)
- iars2 (isoleucyl-tRNA synthetase 2, mitochondrial)
- lars1b (leucyl-tRNA synthetase 1b)
- mars1 (methionyl-tRNA synthetase 1)
- mars2 (methionyl-tRNA synthetase 2, mitochondrial)
- nars1 (asparaginyl-tRNA synthetase 1)
- qars1 (glutaminyl-tRNA synthetase 1)
- sars1 (seryl-tRNA synthetase 1)
- sars2 (seryl-tRNA synthetase 2, mitochondrial)
- si:ch211-256m1.8 (si:ch211-256m1.8)
- tars2 (threonyl-tRNA synthetase 2, mitochondrial)
- tars3 (threonyl-tRNA synthetase 3)
- vars1 (valyl-tRNA synthetase 1)
- wars1 (tryptophanyl-tRNA synthetase 1)
- wars2 (tryptophanyl tRNA synthetase 2, mitochondrial)
- yars1 (tyrosyl-tRNA synthetase 1)
- yars2 (tyrosyl-tRNA synthetase 2, mitochondrial)

Further genes annotated to more specific terms (4):
- aars1 (alanyl-tRNA synthetase 1)
- aars2 (alanyl-tRNA synthetase 2, mitochondrial (putative))
- farsa (phenylalanyl-tRNA synthetase subunit alpha)
- gtpbp3 (GTP binding protein 3, mitochondrial)

Identifier: GO:0006418
Parent terms: is a tRNA aminoacylation; part of translation
Child terms with annotated genes: alanyl-tRNA aminoacylation (3); arginyl-tRNA aminoacylation (1); asparaginyl-tRNA aminoacylation (1); aspartyl-tRNA aminoacylation (1); cysteinyl-tRNA aminoacylation (2); glutamyl-tRNA aminoacylation (2); glutaminyl-tRNA aminoacylation (1); glycyl-tRNA aminoacylation (1); histidyl-tRNA aminoacylation (1); isoleucyl-tRNA aminoacylation (2); leucyl-tRNA aminoacylation (2); lysyl-tRNA aminoacylation (1); methionyl-tRNA aminoacylation (3); phenylalanyl-tRNA aminoacylation (1); prolyl-tRNA aminoacylation (1); seryl-tRNA aminoacylation (2); threonyl-tRNA aminoacylation (2); tryptophanyl-tRNA aminoacylation (3); tyrosyl-tRNA aminoacylation (3); valyl-tRNA aminoacylation (1); tRNA aminoacylation for mitochondrial protein translation (3)
